# L-histidine biosynthetic process

Organism: Candida tropicalis MYA-3404
Source: Gene Ontology annotations
Aspect: biological process
Evidence codes: IEA electronic annotation

The chemical reactions and pathways resulting in the formation of L-histidine, 2-amino-3-(1H-imidazol-4-yl)propanoic acid.

Genes annotated directly: acts upstream of or within, IEA (7):
HIS4 HIS1 CTRG_03852 HIS3 HIS5 HIS7 CTRG_05126

Identifier: GO:0000105
Synonyms: histidine anabolism; histidine biosynthesis; histidine formation; histidine synthesis
Parent terms: is a amino acid biosynthetic process; is a aromatic amino acid biosynthetic process; is a imidazole-containing compound metabolic process; is a proteinogenic amino acid biosynthetic process
